facial nerve development
Danio rerio, Gene Ontology annotations

The process whose specific outcome is the progression of the facial nerve over time, from its formation to the mature structure. This sensory and motor nerve supplies the muscles of facial expression and the expression and taste at the anterior two-thirds of the tongue. The principal branches are the superficial ophthalmic, buccal, palatine and hyomandibular. The main trunk synapses within pterygopalatine ganglion in the parotid gland and this ganglion then gives off nerve branches which supply the lacrimal gland and the mucous secreting glands of the nasal and oral cavities.

Identifier: GO:0021561
Synonyms: cranial nerve 7 development; cranial nerve VII development
Parent terms: is a cranial nerve development; part of preganglionic parasympathetic fiber development
Child terms with annotated genes: facial nerve morphogenesis (3)
Aspect: biological process
Evidence codes: IMP mutant phenotype

Genes annotated directly (2):
- gli1 (GLI family zinc finger 1): acts upstream of or within, IMP PMID:10331983
- hoxb1a (homeobox B1a): acts upstream of or within, IMP PMID:11973267; IMP PMID:29496480

Further genes annotated to more specific terms (3):
- cad (carbamoyl-phosphate synthetase 2, aspartate transcarbamylase, and dihydroorotase)
- mdga2a (MAM domain containing glycosylphosphatidylinositol anchor 2a)
- rest (RE1-silencing transcription factor)
